# adenyl ribonucleotide binding

Organism: Arabidopsis thaliana
Source: Gene Ontology annotations
Aspect: molecular function
Further genes annotated only to more specific terms: 2143
Evidence codes: IEA electronic annotation

Binding to an adenyl ribonucleotide, any compound consisting of adenosine esterified with (ortho)phosphate or an oligophosphate at any hydroxyl group on the ribose moiety.

Genes annotated directly (3):
- atp1 (ATPase subunit 1): enables, IEA
- atpA (ATP synthase CF1 alpha subunit): enables, IEA
- AT2G07698 (ATPase, F1 complex, alpha subunit protein): enables, IEA

Identifier: GO:0032559
Parent terms: is a adenyl nucleotide binding; is a purine ribonucleotide binding
Child terms with annotated genes: ATP binding (1977); AMP binding (3); ADP binding (175)
